GO term: negative regulation of glucocorticoid biosynthetic process
Species: Mus musculus
Database: Gene Ontology annotations
Description: Any process that stops, prevents, or reduces the frequency, rate or extent of the chemical reactions and pathways resulting in the formation of glucocorticoids.
Identifier: GO:0031947
Synonyms: down regulation of glucocorticoid biosynthetic process; down-regulation of glucocorticoid biosynthetic process; downregulation of glucocorticoid biosynthetic process
Parent terms: is a regulation of glucocorticoid biosynthetic process; is a negative regulation of steroid hormone biosynthetic process
Regulates: negatively regulates glucocorticoid biosynthetic process
Child terms with annotated genes: negative regulation of cortisol biosynthetic process (4)
Aspect: biological process
Evidence codes: IMP mutant phenotype

Genes annotated directly (1):
- Atp1a1 (ATPase, Na+/K+ transporting, alpha 1 polypeptide): acts upstream of or within, IMP PMID:17234593

Further genes annotated to more specific terms (4):
Bmp2 Bmp5 Dkk3 Rest
